microRNA family: miR-17-5p/20-5p/93-5p/106-5p
Species: Mus musculus
Database: TargetScan Mouse
Method: predicted from conserved seed matches in 3' UTRs; 8mer sites are usually the strongest, then 7mer-m8 and 7mer-A1

Predicted targets whose best site is 3comp (1):
Marchf4

Predicted targets whose best site is 7mer-1a (100):
- Actr1a (ARP1 actin-related protein 1A, centractin alpha)
- Acvr1b (activin A receptor, type 1B)
- Adamts5 (ADAM metallopeptidase with thrombospondin type 1 motif 5)
- Ap3d1 (adaptor-related protein complex 3, delta 1 subunit)
- Aplp2 (amyloid beta precursor-like protein 2)
- Bcl6 (B cell leukemia/lymphoma 6)
- Bmp2 (bone morphogenetic protein 2)
- Btg1 (BTG anti-proliferation factor 1)
- Cand1 (cullin associated and neddylation disassociated 1)
- Cdh24 (cadherin-like 24)
- Celf2 (CUGBP, Elav-like family member 2)
- Cep72 (centrosomal protein 72)
- Cops6 (COP9 signalosome subunit 6)
- Corin (corin, serine peptidase)
- Csrp2 (cysteine and glycine-rich protein 2)
- Cyb561d1 (cytochrome b-561 domain containing 1)
- Dip2c (disco interacting protein 2 homolog C)
- Dsg1c (desmoglein 1 gamma)
- Dstyk (dual serine/threonine and tyrosine protein kinase)
- Dyrk2 (dual-specificity tyrosine phosphorylation regulated kinase 2)
- Edc3 (enhancer of mRNA decapping 3)
- Egr3 (early growth response 3)
- Elp4 (elongator acetyltransferase complex subunit 4)
- Fam168a (family with sequence similarity 168, member A)
- Fbxl3 (F-box and leucine-rich repeat protein 3)
- Fnbp4 (formin binding protein 4)
- Fzd4 (frizzled class receptor 4)
- Fzd7 (frizzled class receptor 7)
- Garem1 (GRB2 associated regulator of MAPK1 subtype 1)
- Get4 (golgi to ER traffic protein 4)
- Gpr137b (G protein-coupled receptor 137B)
- Grin2b (glutamate receptor, ionotropic, NMDA2B (epsilon 2))
- Grtp1 (GH regulated TBC protein 1)
- Gxylt1 (glucoside xylosyltransferase 1)
- Gzf1 (GDNF-inducible zinc finger protein 1)
- Il17rd (interleukin 17 receptor D)
- Jag1 (jagged 1)
- Kcnh5 (potassium voltage-gated channel, subfamily H (eag-related), member 5)
- Kmt2e (lysine (K)-specific methyltransferase 2E)
- Kpna4 (karyopherin subunit alpha 4)
- Litaf (LPS-induced TN factor)
- Lrrk1 (leucine-rich repeat kinase 1)
- Lsm6 (LSM6 homolog, U6 small nuclear RNA and mRNA degradation associated)
- Macir (macrophage immunometabolism regulator)
- Map3k13 (mitogen-activated protein kinase kinase kinase 13)
- Marchf6 (membrane associated ring-CH-type finger 6)
- Mbtps1 (membrane-bound transcription factor peptidase, site 1)
- Med17 (mediator complex subunit 17)
- Micu1 (mitochondrial calcium uptake 1)
- Mier3 (MIER family member 3)
- Mpdz (multiple PDZ domain crumbs cell polarity complex component)
- Mtss2 (MTSS I-BAR domain containing 2)
- Mycl (Mycl proto-oncogene, bHLH transcription factor)
- Myf5 (myogenic factor 5)
- Mylip (myosin regulatory light chain interacting protein)
- Nelfa (negative elongation factor complex member A, Whsc2)
- Nhs (NHS actin remodeling regulator)
- Nkx2-2 (NK2 homeobox 2)
- Otud3 (OTU domain containing 3)
- Pam16 (presequence translocase-asssociated motor 16)
- Pcbp2 (poly(rC) binding protein 2)
- Phaf1 (phagosome assembly factor 1)
- Plekha6 (pleckstrin homology domain containing A6)
- Pp2d1 (protein phosphatase 2C-like domain containing 1)
- Ppp2ca (protein phosphatase 2 (formerly 2A), catalytic subunit, alpha isoform)
- Ppp2r3a (protein phosphatase 2, regulatory subunit B'', alpha)
- Prdm12 (PR domain containing 12)
- Prr12 (proline rich 12)
- Ptbp1 (polypyrimidine tract binding protein 1)
- Ptchd1 (patched domain containing 1)
- Rarb (retinoic acid receptor, beta)
- Rbm15b (RNA binding motif protein 15B)
- Rbm47 (RNA binding motif protein 47)
- Rcor1 (REST corepressor 1)
- Rerg (RAS-like, estrogen-regulated, growth-inhibitor)
- Rims2 (regulating synaptic membrane exocytosis 2)
- Rnf13 (ring finger protein 13)
- Rnf4 (ring finger protein 4)
- Rorc (RAR-related orphan receptor gamma)
- Rps6ka4 (ribosomal protein S6 kinase A4)
- Rsf1 (remodeling and spacing factor 1)
- Sass6 (SAS-6 centriolar assembly protein)
- Septin7 (septin 7)
- Setd2 (SET domain containing 2)
- Shox2 (SHOX homeobox 2)
- Siah2 (siah E3 ubiquitin protein ligase 2)
- Skida1 (SKI/DACH domain containing 1)
- Slc36a1 (solute carrier family 36 (proton/amino acid symporter), member 1)
- Slc39a9 (solute carrier family 39 (zinc transporter), member 9)
- Strbp (spermatid perinuclear RNA binding protein)
- Strip2 (striatin interacting protein 2)
- Syt7 (synaptotagmin VII)
- Trpm6 (transient receptor potential cation channel, subfamily M, member 6)
- Tsc22d2 (TSC22 domain family, member 2)
- Vasp (vasodilator-stimulated phosphoprotein)
- Vti1a (vesicle transport through interaction with t-SNAREs 1A)
- Wnk1 (WNK lysine deficient protein kinase 1)
- Xiap (X-linked inhibitor of apoptosis)
- Ywhaq (tyrosine 3-monooxygenase/tryptophan 5-monooxygenase activation protein theta)
- Zc3h7b (zinc finger CCCH type containing 7B)

Predicted targets whose best site is 7mer-m8 (606):
3222401L13Rik, Abi1, Abl2, Acbd5, Acsl4, Adcy2, Adgrl2, Adipor2, Aff4, Afg1l, Ago1, Ago2, Ago3, Ajuba, Akt3, Aktip, Alkbh5, Alx4, Ank2, Ankfy1, Ankib1, Ankrd28, Ankrd50, Apbb2, App,
Arap2, Arhgap1, Arhgap12, Arhgef11, Arhgef28, Arhgef3, Arhgef4, Arhgef7, Arid4a, Arid4b, Arl4a, Arl4c, Asf1a, Asxl2, Asxl3, Atad2, Ate1, Atf7ip, Atg14, Atg2a, Atp2b2, Atxn1, Bahd1, Bambi, Bbx,
Bcl2l2, Bicd2, Bid, Bmp2k, Bmpr2, Bnc2, Btbd7, Cacul1, Cadm2, Camk2n1, Camta2, Carnmt1, Ccnd1, Ccnd2, Ccng1, Ccnj, Ccnt2, Cdkn1a, Celsr2, Cenpo, Cep170, Cep57, Cfap97, Cfl2, Chd5,
Chd9, Chic1, Cic, Clip4, Cmpk1, Cnot12, Cnot6, Col17a1, Cox17, Cox20, Creb1, Crebrf, Crim1, Csf1, Csgalnact1, Csnk1a1, Csnk1g1, Ctsa, Cul3, Cxadr, Cybrd1, Cyp26b1, Dab2, Dazap2, Dcaf8,
Dcbld2, Dcun1d3, Ddhd2, Ddx5, Dedd, Dgkh, Dhx15, Dip2a, Dmrta2, Dnai4, Dnajb14, Dnajb9, Dnajc16, Dnm2, Dpp3, Dpysl2, Dusp8, Dync1li2, Dyrk1a, E2f1, E2f2, Eea1, Efnb1, Eif4g2, Eif4h,
Eif5a2, Eif5b, Elavl2, Elf4, Elk3, Elk4, Emx2, Epas1, Epb41, Epha5, Ephb4, Ereg, Eri1, Ero1b, Etnk1, F2r, Fam199x, Fam3c, Fastk, Fat2, Fbxo10, Fbxo39, Fbxo41, Fbxo46, Fcho1,
Fcho2, Fgd1, Fgd4, Fgf4, Fhip2b, Fibin, Fign, Fmnl3, Fnbp1, Fnbp1l, Fndc3a, Fosl2, Foxa1, Foxb1, Foxl2, Foxn4, Foxp1, Frk, Frmd4a, Furin, Fxr1, Fyn, Gab1, Gabpb1, Gan,
Gatad2b, Gbf1, Ggcx, Gid4, Glis3, Gm5819, Gm6104, Golga2, Gosr1, Gpc6, Gpr146, Grhl2, Hapstr1, Has2, Heca, Hemk2, Hif1a, Hip1, Hmga2, Hmgb3, Hnrnpa2b1, Hook3, Hs3st5, Hycc2, Igsf10,
Il1rapl1, Il25, Ino80, Ino80d, Ip6k1, Ipo7, Iqsec1, Irf1, Ism1, Itch, Itfg1, Itprid2, Jak1, Jazf1, Josd1, Kat2b, Kazn, Kcnq2, Kcns2, Kdm6b, Kif13a, Kif3b, Kirrel1, Klf10, Klf12,
Klf3, Klf9, Klhl15, Klhl20, Kmt2a, Kmt2b, Kmt2c, Kmt5b, Kpna2, Kpna2rt, Kpna3, Lamp5, Laptm4a, Lcor, Ldlr, Lhx6, Lhx8, Lhx9, Lime1, Limk1, Lin52, Lmo3, Lpgat1, Lrig1, Lrrc55,
Lyl1, Lysmd3, M6pr, Maml1, Map3k1, Map3k12, Map3k14, Map3k3, Map3k8, Map3k9, Map7, Mapk4, Mapk9, Mapre1, Mark4, Mast3, Mat2b, Mecp2, Mepce, Metap1, Mex3d, Mknk2, Mkrn1, Morf4l1, Mosmo,
Msl1, Mtmr3, Mycn, Myh14, Mynn, Myo1d, Myo9a, Naa30, Nabp1, Nav2, Nbea, Nckap5, Ndel1, Nek9, Neto2, Neurl1b, Neurod2, Neurog1, Neurog2, Neurog3, Nfib, Nfic, Nhlh1, Nhsl3, Nkiras1,
Nol4, Npas2, Npas3, Npat, Nr2c1, Nr2c2, Nr4a2, Nr4a3, Nrbp1, Nufip2, Ocrl, Oga, Orc4, Otud1, Otud4, Otud6b, Otud7a, Paf1, Pafah1b2, Pak3, Pak5, Panx2, Papola, Pard6b, Parp6,
Pcdha10, Pcyt1b, Pde3b, Pdgfra, Per1, Pfn2, Pgbd5, Pgp, Phc3, Phf1, Phip, Phlpp2, Phtf2, Pik3r1, Pip4k2a, Pip4k2c, Pitpna, Pkia, Pkn2, Pknox1, Plag1, Plagl2, Plcb1, Plekha7, Plekhg5,
Plekhm1, Plekho2, Polq, Polr1g, Pou6f1, Ppara, Ppargc1b, Ppp1r2, Ppp1r21, Ppp2r2a, Ppp6r2, Ppp6r3, Prdm11, Prex1, Prr14l, Prr16, Prrx1, Prune2, Psd, Pten, Ptgfrn, Ptp4a2, Ptpn21, Ptprd, Ptpro,
Pxylp1, Qtman, Rab10, Rab11fip4, Rab12, Rab22a, Rab30, Rabep1, Rabgap1, Rad21, Rapgef2, Rapgef4, Rapgefl1, Rasa1, Rasgef1a, Rassf2, Rb1, Rb1cc1, Rbbp7, Rbck1, Rbl1, Rbm26, Rbms1, Rbsn, Reep3,
Rell1, Rgl1, Rgs8, Rnf217, Rnf38, Rnf6, Rock2, Rora, Rorb, Rpa2, Rps6ka1, Rps6ka3, Rragd, Rrm2, Rsbn1, Rsrc2, Rubcn, Runx1, Rybp, S1pr1, Sall1, Sall3, Samtor, Sar1b, Sash1,
Satb1, Scamp2, Scamp5, Scn2a, Scrt2, Sema3c, Sema4g, Senp1, Serp1, Sesn2, Sesn3, Set, Sfmbt1, Sh2d4b, Sh3bp5, Shank2, Shc4, Shoc2, Sike1, Sinhcaf, Sipa1l3, Sirt7, Ski, Skil, Slc1a2,
Slc24a4, Slc25a36, Slc30a1, Slc30a3, Slc35f3, Slc40a1, Slc41a1, Slc49a4, Slc4a4, Slc4a7, Slc6a9, Slitrk3, Smad4, Smad5, Smad6, Smad7, Smim14, Smoc1, Smoc2, Smtnl2, Sntb2, Snx21, Sobp, Socs6, Socs7,
Sorbs2, Sorl1, Sos1, Sox4, Sp1, Sp8, Sp9, Spopl, Spred1, Spry4, Spty2d1, Srgap1, Srgap3, Srpk1, Srsf12, Ss18l1, Ssh1, Ssx2ip, St3gal1, St8sia3, Stat3, Stx6, Stxbp5, Styx, Styx-ps,
Suco, Sulf1, Sumf1, Syap1, Sybu, Synm, Tafa1, Tal1, Taok1, Tbc1d2b, Tbc1d9, Tbcel, Tbl1x, Tbx3, Tcf4, Tenm1, Tent5c, Tet1, Tet2, Tet3, Tgfbrap1, Tgoln1, Thbs2, Tiam1, Timp2,
Tlcd3a, Tle4, Tmcc1, Tmem123, Tmem131l, Tmem168, Tmem50b, Tmt1b, Tmub2, Tnfaip1, Tnfsf11, Tnrc6a, Tnrc6b, Tnrc6c, Tns1, Tob2, Topors, Tor1b, Trim37, Trim71, Trp53inp1, Trp53inp2, Trps1, Tsg101, Tshz3,
Tslp, Tsnax, Tspan9, Ttc9, Tvp23a, Twf1, Txlna, Ubc, Ube2q2, Ube2w, Ubn2, Ubr5, Uevld, Ugp2, Unk, Unkl, Usp3, Usp31, Usp53, Uxs1, Vegfa, Vldlr, Vps26a, Wac, Wasf1,
Wdfy3, Wipf2, Wnt9b, Yes1, Ypel2, Ypel4, Ythdf3, Zbtb37, Zbtb41, Zbtb43, Zbtb44, Zbtb6, Zbtb7a, Zc2hc1c, Zc3h10, Zc3h12c, Zdhhc9, Zfp217, Zfp236, Zfp362, Zfp365, Zfp367, Zfp385a, Zfp398, Zfp618,
Zfp652, Zfp697, Zfp704, Zfta, Zhx2, Znrf1

Predicted targets whose best site is 8mer (414):
1600012H06Rik, 2510009E07Rik, 6430548M08Rik, 9430038I01Rik, A930004D18Rik, Aak1, Abca1, Abcg4, Abhd2, Abhd5, Acer2, Adam9, Agfg2, Ahnak, Akap13, Ank, Ankfn1, Ankrd13c, Ankrd17, Ankrd33b, Ankrd52, Ankrd9, Ano6, Apcdd1, Ar,
Arfip2, Arhgap26, Arhgap35, Arhgef10, Arhgef18, Arl5a, Armc8, Atg16l1, Atg2b, Atg7, Atl3, Atp1a2, Atxn1l, BC037034, Bcap29, Bcl11b, Bcl2l11, Bend4, Bhlhe41, Bicc1, Bnip2, Brms1l, Btbd10, Btg3, C2cd2,
Cald1, Camk2n2, Camta1, Cbx8, Cc2d1a, Ccdc171, Ccdc50, Ccdc71l, Ccng2, Ccser2, Cd274, Cd69, Cd99l2, Cdc37l1, Cdc42ep3, Cep120, Cep97, Cers6, Chrm2, Clock, Cnot6l, Cnot7, Cntnap1, Col19a1, Col4a3,
Col4a4, Coro2b, Creb5, Crk, Crot, Cry2, Crybg3, Csrnp3, Ctdspl2, D030056L22Rik, Ddhd1, Dennd10, Dennd11, Dennd5b, Derl2, Dgke, Dgkq, Dlgap2, Dnajc27, Dnal1, Dock4, Dpysl5, Dsg4, Dusp2, Dynlt5,
E2f3, E2f5, Eeig1, Egln3, Egr2, Eloa, Emsy, Enpp5, Entrep2, Epha4, Epha7, Erc1, Etv1, Ezh1, F3, Fam117b, Fam13c, Fam219b, Fat4, Fbxl5, Fbxo21, Fbxo28, Fcrlb, Fem1c, Fgd5,
Fgf12, Ficd, Fjx1, Flt1, Fmn1, Fndc3b, Foxj2, Foxj3, Frey1, Frmd6, Frmpd4, Frs2, Fsd1l, Fyco1, Fzd3, Gabbr2, Gad2, Gdf11, Gigyf1, Ginm1, Gm4353, Gm527, Gnb5, Gnl1, Gpr137c,
Gpr6, Gpr63, Gramd1a, Hdac4, Heg1, Hlf, Hoxa2, Htr2a, Igf2bp1, Ikzf4, Il6st, Iqsec2, Irf2bp2, Irf9, Ism2, Isoc1, Itga4, Itgb7, Itgb8, Itpripl2, Jpt1, Kcnb1, Kcnj10, Kcnk10, Kdm2a,
Kif23, Kif26b, Kif5a, Klf11, Klhl2, Klhl28, L3mbtl3, Lama3, Lancl3, Ldlrap1, Lhx4, Lif, Lima1, Lratd2, Lrch1, Lrp8, Lrrn3, Luzp1, Lyn, Lypd6, Lzic, Magi3, Map3k2, Map3k5, Mapda,
Mapre3, Marchf8, Mastl, Mcl1, Mcm3, Med12l, Mfap3l, Mfn1, Mfn2, Mgll, Midn, Mier2, Mink1, Mmp24, Mospd2, Mterf4, Mtf1, Mtln, Musk, Myo19, Myo5b, Myt1l, Nacc2, Nanos1, Napepld,
Nbl1, Ncoa3, Ndrg2, Nedd4l, Nfat5, Nhsl2, Nkain2, Nploc4, Nrip3, Ntn1, Ntng1, Nup35, Ormdl3, Osbpl5, Osm, Osr1, Ostm1, Oxr1, P2rx4, Pafah1b1, Pank3, Pbx3, Pcnx2, Pdcd1lg2, Pex5l,
Pfkp, Pgm2l1, Phf6, Pkd1, Pkd2, Plekha3, Pls1, Plxdc2, Plxna1, Polr3g, Ppp1r3b, Ppp3r1, Ppp6c, Prr15, Prrg1, Pthlh, Ptpn3, Ptpn4, Pura, Purb, Purg, Pxk, Rab11fip1, Rab11fip5, Rab5b,
Rab8b, Rap2c, Rasa2, Rasd1, Rasgrf2, Rasl11b, Rbfox1, Rbl2, Rcan3, Reps2, Rest, Retreg2, Retreg3, Rgma, Rgmb, Rgs17, Rhoc, Rimklb, Rlim, Rnf128, Rnf150, Rnf2, Rnf24, Rps6ka5, Rs1,
Rsrp1, Rufy2, Rundc1, Sacs, Samd12, Scn1a, Sema4b, Sema5a, Sema7a, Septin2, Sertad2, Sh3bp2, Sh3pxd2a, Sik1, Skor1, Slain2, Slc12a7, Slc16a12, Slc16a6, Slc16a9, Slc17a7, Slc22a23, Slc24a2, Slc25a27, Slc25a40,
Slc25a44, Slc29a2, Slc2a4, Slc30a10, Slc67a2, Slc6a5, Smim10l2a, Snx16, Snx8, Sqstm1, Srcin1, Srpk2, Ssh2, St6galnac3, St6galnac6, St8sia2, Stc1, Steep1, Stk11, Stk38, Susd6, Syt10, Tada2b, Tanc1, Tanc2,
Tbc1d12, Tbc1d20, Tgfbr2, Tmcc3, Tmed8, Tmem127, Tmem164, Tmem245, Tmem64, Tnfrsf21, Tnks2, Triap1, Trim3, Trim36, Trip10, Trip11, Trpm3, Trpv6, Tsr1, Tusc2, Txnip, U2surp, Ube2j1, Ube2t, Ube3c,
Ubxn2b, Ugdh, Ulk1, Unc80, Uri1, Usp13, Usp24, Usp32, Usp46, Vangl1, Vash2, Vsx1, Wdr37, Wfs1, Wnk3, Wwtr1, Xrn1, Yod1, Zbtb18, Zbtb20, Zbtb4, Zbtb47, Zbtb9, Zdhhc1, Zdhhc8,
Zfand4, Zfp148, Zfp512b, Zfp597, Zfp661, Zfp707, Zfp800, Zfp827, Zfp9, Zfp91, Zfpm2, Zfyve26, Zfyve9, Znfx1
